# tRNA (cytidine(4)/adenine(4)-2'-O-ribose)-methyltransferase activity

Organism: Macaca mulatta
Source: Gene Ontology annotations
Aspect: molecular function
Evidence codes: IEA electronic annotation

Catalysis of the reaction: cytidine(4) in tRNA + S-adenosyl-L-methionine = 2'-O-methylcytidine(4) in tRNA + S-adenosyl-L-homocysteine + H+. Acts on  cytidine(4) on tRNAPro and tRNAGly(GCC), and on adenosine(4) in tRNAHis.

Genes annotated directly (1):
- TRMT13 (tRNA methyltransferase 13 homolog): enables, IEA

Identifier: GO:0140386
Parent terms: is a tRNA (adenine) methyltransferase activity; is a tRNA (cytidine) methyltransferase activity
